GO term: ATPase inhibitor activity
Species: Candida albicans SC5314
Database: Gene Ontology annotations
Description: Binds to and stops, prevents or reduces an ATP hydrolysis activity.
Identifier: GO:0042030
Synonyms: adenosinetriphosphatase inhibitor
Parent terms: is a molecular function inhibitor activity
Aspect: molecular function
Evidence codes: IEA electronic annotation

Genes annotated directly (1):
- CAALFM_C104360CA (uncharacterized protein): enables, IEA
